# PARD3B

Organism: Homo sapiens
Source: miEAA, miRTarBase mature

microRNAs (17):
hsa-miR-8485, hsa-miR-362-3p, hsa-miR-4642, hsa-miR-3941, hsa-miR-603, hsa-miR-3180-5p, hsa-miR-4267, hsa-miR-6758-3p, hsa-miR-891a-3p, hsa-miR-6720-5p, hsa-miR-6817-3p, hsa-miR-3688-5p, hsa-miR-329-3p, hsa-miR-6512-3p, hsa-miR-4789-3p, hsa-miR-7110-3p, hsa-miR-6873-3p
